# 46,XY sex reversal 10

Organism: Homo sapiens
Source: Alliance of Genome Resources disease annotations
Evidence codes: IAGP association of genotype and phenotype

A 46 XY sex reversal characterized by an XY karyotype, phenotypically female genitalia and failure to develop secondary sexual characteristics at puberty including menstruation that has material basis in heterozygous deletion of a region upstream of the SOX9 gene on chromosome 17q24.

Associated genes (1):
- SOX9 (SRY-box transcription factor 9): implicated, IAGP

Identifier: DOID:0111775
Synonyms: chromosome 17q24 deletion syndrome; SRXY10
Parent terms: is a autosomal dominant disease; is a chromosomal deletion syndrome; is a 46,XY complete gonadal dysgenesis
